GO term: histone H3K27 methyltransferase activity
Species: Xenopus tropicalis
Database: Gene Ontology annotations
Description: Catalysis of the reaction: S-adenosyl-L-methionine + histone H3 L-lysine (position 27) = S-adenosyl-L-homocysteine + histone H3 N6-methyl-L-lysine (position 27). This reaction is the addition of a methyl group to the lysine residue at position 27 of the histone H3 protein.
Identifier: GO:0046976
Synonyms: histone H3K27 methylase activity; histone lysine N-methyltransferase activity (H3-K27 specific); histone methylase activity (H3-K27 specific); histone methylase activity (H3-K56 specific); histone methyltransferase activity (H3-K27 specific); histone-H3K27 methyltransferase activity
Parent terms: is a protein-lysine N-methyltransferase activity; is a histone H3 methyltransferase activity
Child terms with annotated genes: histone H3K27 trimethyltransferase activity (2); histone H3K27 dimethyltransferase activity (1)
Aspect: molecular function
Evidence codes: IBA biological aspect of ancestor; IEA electronic annotation

Genes annotated directly (3):
- ezh1 (enhancer of zeste 1 polycomb repressive complex 2 subunit): enables, IEA; IBA
- ezh2 (enhancer of zeste 2 polycomb repressive complex 2 subunit): enables, IEA; IBA
- nsd3 (nuclear receptor binding SET domain protein 3): enables, IEA
